NAADP-sensitive calcium-release channel activity
Drosophila melanogaster, Gene Ontology annotations

Enables the transmembrane transfer of a calcium ion by a channel that opens when nicotinic acid adenine dinucleotide phosphate (NAADP) has been bound by the channel complex or one of its constituent parts.

Identifier: GO:0072345
Parent terms: is a intracellularly gated calcium channel activity
Aspect: molecular function
Evidence codes: IBA biological aspect of ancestor

Genes annotated directly (2):
- CG42638 (uncharacterized protein): enables, IBA
- Trpml (Transient receptor potential cation channel, mucolipin): enables, IBA
